Set: abdominal adipose tissue
Species: Homo sapiens
Database: Harmonizome dataset TISSUES Text-mining Tissue Protein Expression Evidence Scores
Description: Adipose tissue located inside the peritoneal cavity, packed in between internal organs and torso. An excess of visceral fat is known as central obesity, or belly fat, the pot belly or beer belly effect, in which the abdomen protrudes excessively. (BRENDA Tissue and Enzyme Source Ontology, BTO_0004041)
Set type: tissue
Association: protein-tissue associations from automated text-mining of biomedical literature
Measurement: association by text-mining

Genes (390):
INS, LEP, NAMPT, CRP, RETN, PPARG, LPL, SERPINA12, APOB, ITLN1, LIPE, SHBG, RBP4, SERPINE1, IGF1, FASN, HSD11B1, ADRB3, IL6, SREBF1, UCP1, GHRL, COG2, LEPR, PNPLA2,
FABP4, TNF, FTO, CCL2, PPARA, GHRH, PLIN1, ADIPOR1, PNPLA3, INSR, ADIPOR2, ACACA, UCP2, GOT2, LYPLAL1, IRS1, TMEM18, RARRES2, SCD, SIRT1, APOA1, DGAT2, NR3C1, GGA1, H6PD,
AGT, CNR1, CCDC14, UCP3, FABP2, NRXN3, APOC3, IGFBP3, ADIPOQ, ACBD7, OSBPL11, AQP7, CIDEC, NPY, AGRP, MC4R, GCG, GOT1, AKT1, GHR, PPARGC1A, PLG, CFD, ANGPTL4, CD36,
DGAT1, ALB, ACLY, SYDE2, MTTP, SERPINB1, THNSL2, CD68, POMC, LPA, TTR, TBX15, MTCH2, SAA1, BGLAP, THRSP, ZC3H4, INSIG2, FGF21, KCTD15, CETP, SH2B1, SMAP2, HSD11B2, GNPDA2,
IGFBP1, SERTAD2, LPIN1, SCARB2, SOCS3, NEGR1, MTIF3, C1QTNF3, ETV3, CABCOCO1, ZNF423, AKR1C2, STEAP4, ADGRE1, AHSG, CPT1A, SULT2A1, GGT1, LIPC, PLSCR3, SLC27A1, GGA3, APOE, SELE, TCF7L2,
PYY, APOA2, ADRA2A, IGF2BP2, PNLIP, SCARB1, ACSS1, CS, FAAH, FNDC5, KBTBD2, LDB2, IRS2, TAF8, TFAM, SAA2, TLR4, CHKB, CPEB4, CRH, FOXO1, KRT222, AKR1C3, NDST4, PLIN2,
CSN1S1, FGD1, TAPT1, HKDC1, MGLL, ME1, ALDH1A1, AR, IGLV3-10, ADRB2, LIPG, DHRSX, ELOVL7, IGFBP2, CDC42EP1, CCR2, GPR83, MCTP2, RSPO3, AZGP1, HMGA2, C11orf58, CCDC3, PPARD, G6PC1,
MEFV, ACACB, ZNF324, ADIG, MDH2, GJD4, IGF2, AKR1C1, LCN2, DPP4, MDH1, LMO3, POC5, TCF7, GPR155, CRY1, CD163, PPP1R10P1, GPR61, GALNT9, NOS3, GHSR, ACSBG2, DECR1, WRN,
CD4, ME2, ICAM1, QPCTL, OSBPL7, APOC1, SST, FAT2, PLCD3, ALDH1A3, SLC2A1, CYC1, IL15RA, ACE, KIF21B, PLTP, TRIB2, STAT3, PNPLA4, LINGO2, LMNA, GIP, ACADVL, SFRP5, AP1G1,
ACOX1, GRN, NPY1R, IL18, ACTG1, EXOSC4, NLRP3, KLF7, SMUG1, CAB39L, HPR, G6PD, IL1RN, MSTN, USF1, VEGFA, GCK, SOD2, HOXC13, PLSCR4, CARTPT, HBA2, PLAT, ME3, FABP3,
ALG8, CRY2, BBS10, MMP9, OLA1, OIP5, VCAM1, STK33, CAT, LCORL, CHPF2, DLK1, HP, ZKSCAN1, SUGP1, RBP7, ST20, PTPN1, ACTB, ZNF652, HMGCL, WNT10B, SEC16B, SHOX2, PER2,
TFAP2B, MLXIPL, TGM4, ACADM, LRP4, ELL, HBA1, CCL3, ESRP2, INHBC, LRP10, ALPG, ALPL, FADS1, ALPP, ZNRF3, C1QTNF9, UPK3B, ESR1, PRDM16, GPX4, ZNF23, TNFRSF11B, REPIN1, TRARG1,
GPX1, PLSCR1, MSGN1, OSBP, RMI1, XYLB, LIPH, GPX5, COL6A3, CES1, SPOCK3, LDLR, MBTPS2, NPS, FOXC2, MIF, ADAMTS9, ITGAM, MPIG6B, NRF1, ZMPSTE24, B2M, S100A8, GCNT2, SYCP2,
GAPDH, MIR27B, PARL, LGALS3, SLC2A4, ZFP64, VWF, TEF, MAPK8, PLEKHA7, ESR2, ADAM7, ARID3B, CROT, TLR2, OSBPL3, BNIP1, OSBP2, ELL2, TNFRSF1B, ECH1, CCNY, REN, AGPAT2, TREML1,
BSCL2, EIF3K, GNB3, SMC6, MC3R, IDH2, LRRFIP1, HBEGF, GNAL, ATP6AP2, MTOR, CAPN10, SLC30A8, IL1B, NFKB1, HAMP, SLMAP, LY86, IAPP, TNMD, PTH, UQCRC1, MXD3, FSHR, E2F8,
JAK2, RAI1, ATF7, PFDN5, COL3A1, MFN2, CACNB2, YRDC, VPREB1, KCNJ11, FSTL3, FFAR2, NANOG, OSBPL8, GNRH1
